Organism: Homo sapiens
Source: Harmonizome dataset GeneRIF Biological Term Annotations
Set type: biological term
Association: gene-biological term associations from literature-supported statements describing functions of genes
Measurement: association by literature curation

Genes (1065):
ANXA1, RALGAPB, HELZ, TET2, SKI, SP1, HOXC6, RIOX2, ST3GAL2, SLCO1B1, IL10, STS, CYBB, ESR2, DCXR, ZNF350, ASH1L, GHRL, PER2, HPSE, REL, WIF1, SMARCA2, NOTCH1, QKI,
MAL, CASZ1, FGF8, MIR421, IL17A, MIR499A, PANX1, CLDN9, MEN1, LIN28B, CCR6, UTF1, CCNG1, NEWENTRY, FAS, MRGBP, MAD2L1, HECW1, SLC39A1, TLR4, PIM1, DLGAP5, DNMT3B, ACP1, SDC1,
SSTR2, DPT, TXN, EMX2, HIF1A, SERPINB5, POU5F1, PRMT1, YAP1, IKBKB, TRIM40, UGT1A1, GGT7, ZBTB2, GRPR, TCIM, EML4, PTPRJ, NRAS, CXADR, CRK, CXCR4, RORA, ENO1, HOXB13,
CD46, HNF1A, CDK2, SPP1, S100A2, PAWR, LEPR, MTA1, CHFR, ERCC1, RASSF2, VEGFA, ANLN, ERBB4, PPARG, SERPINB3, SOX17, PTPN12, ITPKA, CCN3, BRCA2, PAX3, MIR363, MIR148B, MCAM,
TP53BP1, FOXP3, ATAD2, DMP1, CDKN2B, YES1, HDAC6, KIF5B, KLF8, MSMB, GREM1, MDM2, XRCC5, TNFSF4, RRAD, SOCS1, CA9, MIR20A, SLCO2B1, PTPRA, PLAU, CARD10, ETV4, NQO2, FOXA2,
BIRC7, GPR55, ATP2A2, MIR487B, LPAR2, DNMT3A, ATM, LARS2, SOX2, CDC42, HTR4, PTK2, MAML2, RPA1, NOD2, DKK1, PRKCI, PTGER3, BRD7, GLI1, SMAD7, RNF43, UBB, GATA4, TCEAL7,
FOSL1, TPM4, MRE11, GAB2, PIK3CG, RHOXF2, AQP1, HSPA5, SCGB3A1, SMARCB1, GSTM3, ALOX15, MIR200B, SERPINA1, CD274, CRYAA, CDKN1B, MMP7, JUN, CAV1, MIR214, PTGER2, ACTA1, MMP14, ANAPC1,
HOXD9, TNFRSF6B, VEGFC, MCM2, CHKB, SPINK7, CUL7, LGR5, TMEFF2, PCDH10, POLR1H, EPOR, HDAC2, GDF9, RASSF10, CDK1, XIST, SIRT1, MITF, MIR148A, PYCARD, SFRP2, SATB1, EGFR, SOD2,
IRF1, MIR146A, SRC, MIR425, DCTN2, EGF, YBX1, DIO3, RRM2, MIR191, NFE2L2, CD34, ANGPT2, RUVBL2, IGFALS, PTEN, WWOX, PDCD1, PGF, MIR9-1, TGM3, SLC2A3, PAX2, MIR181C, SLC7A7,
HOXB7, BRCA1, HEPACAM, PLAAT4, RAF1, MVP, SREBF2, MGMT, AMACR, HOXA13, UHRF2, CD80, PAG1, TNFRSF10B, ATP2B4, BCL2, MTUS1, MIR196A2, IL12A, TRIM25, HOXA1, LRRC42, TNC, TERF2, NHERF1,
ZBTB7A, BIRC3, PSD, ANXA2, AKR1B10, MIR518B, MIR4723, NEK2, MYB, FBP2, PSCA, ADAM10, CSF1R, CLDN6, IL6, UGT1A7, DLEC1, SLCO1A2, RECQL4, ACVRL1, GDF15, RETN, PRTFDC1, SFN, IGF2BP3,
SMAD3, MB, MED12, MUC3A, PCDH7, CDH3, MIR296, AR, ADAMTS9, AGR2, GSN, EPCAM, PRDX2, THRA, NOTCH4, RHOB, RHEB, S100A8, PROCR, MMP9, CCNE1, LGALS3, BAG1, RHOA, CLDN7,
SLPI, COL1A1, MACC1, VDR, LMNA, HMGB1, KMT2D, KRT7, HNRNPM, ZNF23, ARID1A, BCL2L2, XAF1, MTOR, PTOV1, CYSLTR1, MIR182, HTR2B, NUTM1, GALNT6, EMP1, PPARA, HSPE1, TOX4, CGB5,
NEDD9, IL22, NR1I2, TMEM8B, ASCL1, H4C16, MAGEA4, MTR, NFKBIA, CTHRC1, TERC, TCEAL1, HLA-G, GNL3, RPL7A, DAPK1, IL23A, NKX3-1, MAN1B1, IGF1R, KDM4B, AURKA, CDK5, ING1, TUSC3,
CARD9, AHCY, CASR, ALDH1A1, PITX1, MIR493, ALDH2, NEDD8, CASP8, HAVCR2, CTNNB1, CDHR5, SMYD2, RB1, OPCML, COX17, MMP11, APC, CD99, PTCH1, MCL1, TP73, IFNL3, HLA-DQA1, MIR135A1,
CBY1, MT1F, H2AX, CNDP2, IGF2, H2AC20, GHRHR, RASSF1, CDC14B, SMARCA5, NDRG2, MIR34B, ST14, SFRP4, CLDN2, CHUK, FOXF1, HOXA5, MYC, EGR1, FHIT, JUND, GATA5, TGIF1, TPP2,
PRSS8, LIPC, MT1A, GABPA, MSH2, CKS2, MIR21, EPHA5, FGFR3, BCL2L14, WNT2, NDRG1, BRD3, NAT1, BUB1, WNT1, SREBF1, TRPM8, MIR20B, ANXA6, RPRM, SMAD4, MYCT1, MIR210, S100A4,
MUTYH, CCND2, CD9, BAK1, CRABP1, ATF4, RPL22, CASP10, CDK4, BBC3, GSTO1, KRT20, E2F4, ERP29, PENK, DOCK1, KDM4A, PRSS21, DOC2B, EIF5A, TERF1, PTGIS, TMEM158, ETS1, SEC14L2,
NEO1, UNG, PRLR, ANXA10, TNFRSF11A, CIB1, CTCF, EPHA1, FOXO1, FGFR1, DLL4, CYP2E1, RHOC, HMOX1, IL18, SKP2, GPX3, BRAF, HSP90AA1, NUMB, MIR9-3, SHPRH, OLFM4, TERT, H3-4,
CBX7, PML, PRKAA2, SOCS3, PIK3IP1, NEU3, EPHA7, DVL1, WNT5A, GAST, TLR5, RICTOR, FOXM1, MBD2, AREG, MAP1LC3A, KCNH2, NTRK2, ERAP1, EZH2, PROK1, NTRK3, S100P, USP22, COPS5,
PEBP1, RPS6KA6, ID1, NR5A1, AZGP1, FBXO32, KIF18A, PTGER4, VIM, EPHX1, GJA1, PER1, AQP5, SOCS7, UBE3A, ADAM17, NLRP3, ECM1, MIR375, MIR222, UGT2B17, TFF2, BTG2, MIR126, AS3MT,
NEDD4, MC2R, POLH, ALOX5, ARL11, DKK3, CIP2A, ESR1, TCF7L2, LCN2, ETV1, EP300, JAK2, SNCG, CAPG, SLC4A2, SLC25A43, MIR373, GMPR2, THRB, MAPK14, SHC1, IL5, BCAR1, RIT1,
PKD2, PAX7, DTL, MAPK9, MIR372, NCOA3, LTB4R, POPDC3, MMP15, SLC14A1, CIRBP, IL4R, NCAM1, CALML5, TWIST1, POT1, TOP2A, SGPL1, MDK, TFF1, AICDA, TRAPPC4, EEF1A2, HERC2, CREBBP,
TNF, CCND1, HLA-DQB1, HSPB1, RAN, YY1, CDH1, RNF13, KLLN, MSH6, F3, WNT11, MAPK8, GSTT1, NAV2, SOX6, ABCB1, HSP90B1, SELENOP, CDKN1A, CXCL17, IGF2BP1, ITGB1, KCNN4, BIRC5,
MME, SFRP5, SKIL, IGFBP3, BMI1, CFLAR, CCL20, DAB2IP, SOX9, CIAPIN1, GLYAT, NINL, MUC13, PEG10, PIWIL2, RUNX3, CCN2, MAGED4B, ERBB3, SPARC, LEP, FBLN1, SMYD4, ICAM2, XIAP,
CACNA2D3, NKX2-1, FOXE1, OGG1, MTHFR, PES1, EBAG9, PSG9, MIR17, KLF5, FBP1, MKI67, BHLHE40, CDH17, S100A6, MELK, ACVR2A, PGR, SDC2, RXRA, RAPGEF1, ANXA4, WFDC2, ABCC11, CTNNBIP1,
CDK20, IKBKG, HSPA4, TP63, BSG, PER3, KRAS, SIRT3, STGC3, PHLPP1, UMPS, LTO1, KLF9, EZR, TIMP1, S100A14, ATP2B1, CSK, PIK3C3, CHKA, PSME3, NAA10, PLK1, PLA2G2A, ZAR1,
EPHX2, LRRC3B, DMBT1, NME1, XRCC6, CYP4F3, CADM1, FBXL20, IGFBP7, SERPINE1, CXCL12, CHD5, DNMT1, LAMB3, GSTP1, C19orf33, RUNX1, CDC73, NPSA, MIR125A, GSK3B, KIT, CLDN11, PTTG1, PDCD4,
IFNG, SLC4A1, UBE2C, RTKN, BCL6, XBP1, PTP4A3, RXRG, E2F1, AXIN1, ING2, LGALS7, EEF1A1, FRAT1, BUB1B, ENAH, TRIM33, TNFRSF11B, CCNB1, FEN1, MIR199A1, ALK, CLDN18, TP53, SELENBP1,
AKT1, NAT2, SLC25A5, AHR, KLF6, SUMO1, APOBEC3B, MIR137, UNC5C, MIR26A1, WNT3A, ENPP3, CTSB, ELF3, CYP17A1, RNF180, AGER, IL1B, TNFRSF10A, F2R, HES5, TGFBR2, FANCD2, RBBP6, TEX101,
KAT5, CCNDBP1, ERG, CLU, GADD45G, PROX1, XPC, PCDH17, MAP2K5, PAX5, TRIM59, MAPK1, SCGB2A2, STMN1, HSPA8, DEK, PLCD1, ECRG4, MUC1, EIF4E, PRDM5, IHH, HOXA9, KMT2E, LEF1,
CCAR2, CYP1A2, RECK, DPEP1, TOX, GPX7, ADAMTS18, MLH1, TAC1, SQSTM1, PPARD, DGCR8, SLC2A1, ZMAT3, POLI, LINC00312, CDC14A, EPO, NOS2, CCNA1, TFAP2B, DCC, CACYBP, GSTM1, CX3CL1,
EDN1, GPC3, FABP6, CALB2, CLDN10, SLC6A2, NOCT, CRIPTO, IL1RN, MSI1, EPAS1, CABLES1, MIR208A, ERCC2, RAC1, RIPK2, FGF2, GALNT4, KCNMA1, CRABP2, SPINT1, CASP9, MIR31, ZNF331, MYO18B,
SST, S1PR1, GSTO2, CYP1B1, CSTF2, NLRP12, LINC-ROR, WRN, MYD88, REG4, AHCYL1, NECTIN4, HLA-C, SETD2, EFNB2, FASLG, CASP3, LIMD1, MMP2, STK11, ADH1A, TFF3, CIBAR1, MIR195, CEBPA,
CD44, RELN, TES, PIK3CA, PSMD10, SHH, SLC5A8, HIVEP1, CD24, TINF2, ANGPTL2, XRCC1, CCDC6, STAT5B, NUPR1, H4C12, FLT1, PROM1, MDM4, CDC6, DDX53, LTF, ADM, TOX3, IL12B,
CCBE1, NAMPT, RARB, HRAS, CD38, CD40, IGF1, CTTN, CYP19A1, ITGAV, NINJ1, PKP1, SRF, ID4, STAT3, MIR93, CCL5, C8orf17, SULT1A1, HOTAIR, SFRP1, FANCA, NOX1, CLDN4, MAPK3,
PRMT6, MAP2K1, IGFBP5, CXCL8, MBL2, MTNR1A, SCEL, HLTF, ENPP2, STK10, MAPRE1, LGALS9, SPHK1, CSNK2B, NQO1, HGF, SPINT2, EPHA2, HIC1, ILK, RBM3, HOXB5, HMGA2, SCRIB, S100A9,
PRKCA, CDX2, AXIN2, NFKB1, TXNIP, MST1R, PTGS1, OTP, LMO4, CD63, ZFP36, HES1, TFPI2, CSMD1, GSTA1, XRCC4, FGFR2, ADH1B, CYP2C9, JUNB, KRT1, SCAP, FBXW7, GATA6, CDKN2A,
PTGS2, RPA2, CDCA3, ZNF268, DOK1, PARP1, TGFB1, RET, ADPRH, PARK7, SND1, AKTIP, SAP30, NANOG, KLK6, KLKP1, GALNT3, CRISP3, ADIPOQ, REG1B, PCNA, GJB1, MIR190A, DDX31, CYP7A1,
MTDH, APEX1, MIR152, BCL2L1, SYK, MIR638, C10orf90, BRD4, MIR145, SERPINF1, HTATIP2, PPP2R1B, MTSS1, RARRES1, CCN1, HTR1B, RELA, STAT1, FHL2, EMILIN3, LAMC2, DLC1, FAM107A, KCMF1, MUC5AC,
FOXO3, POLB, CLOCK, TLR2, ERBB2, YWHAG, MT2A, NPM1, AXL, MIR29C, KIF2C, MIR203A, DDX6, EN2, MTAP, PCGF2, UGT2A1, RASSF5, MBD3, S100A11, MET, KLF4, KPNA2, TSC1, LPAR3,
TMPRSS2, MIR1-1, PBX1, ETV6, BAX, ERCC4, RBBP9, HSPB7, COMT, LRP1B, SLCO1B3, CDKN1C, TP53AIP1, CBLL1, NOL3, CYP26A1, DIABLO, IGFBP2, ELK1, RTL1, NGFR, HTR1A, ATR, EIF4H, BCL7A,
WNT10A, NCF2, DSP, BDNF, BDKRB1, CD82, HPGD, MSH3, EPHB2, MIR34A, LGALS1, CBFB, HSP90AB1, FASN, THBS1

Gene set: carcinogenesis
